Organism: Homo sapiens
Source: miEAA, miRWalk GO mature

microRNAs (46):
- hsa-miR-1-3p
- hsa-miR-10b-5p
- hsa-miR-122-5p
- hsa-miR-125a-5p
- hsa-miR-125b-5p
- hsa-miR-1285-3p
- hsa-miR-148b-3p
- hsa-miR-150-5p
- hsa-miR-15a-5p
- hsa-miR-15b-5p
- hsa-miR-16-5p
- hsa-miR-181d-5p
- hsa-miR-186-5p
- hsa-miR-193b-3p
- hsa-miR-196a-5p
- hsa-miR-19a-3p
- hsa-miR-203a-3p
- hsa-miR-214-3p
- hsa-miR-221-3p
- hsa-miR-222-3p
- hsa-miR-25-3p
- hsa-miR-26b-5p
- hsa-miR-27a-3p
- hsa-miR-296-3p
- hsa-miR-296-5p
- hsa-miR-30a-5p
- hsa-miR-30d-5p
- hsa-miR-320a-3p
- hsa-miR-324-5p
- hsa-miR-34a-5p
- hsa-miR-365a-3p
- hsa-miR-380-5p
- hsa-miR-454-3p
- hsa-miR-455-3p
- hsa-miR-484
- hsa-miR-485-5p
- hsa-miR-501-5p
- hsa-miR-504-5p
- hsa-miR-605-5p
- hsa-miR-608
- hsa-miR-612
- hsa-miR-615-3p
- hsa-miR-877-3p
- hsa-miR-92a-3p
- hsa-miR-93-3p
- hsa-miR-98-5p

microRNA set: GO0009651 response to salt stress
